regulation of macroautophagy
Xenopus tropicalis, Gene Ontology annotations

Any process that modulates the frequency, rate or extent of macroautophagy.

Identifier: GO:0016241
Synonyms: regulation of starvation-induced autophagy
Parent terms: is a regulation of autophagy
Regulates: regulates macroautophagy
Child terms with annotated genes: positive regulation of macroautophagy (14); negative regulation of macroautophagy (6); regulation of autophagosome maturation (5); regulation of mitophagy (1)
Aspect: biological process
Evidence codes: IEA electronic annotation

Genes annotated directly (1):
- tsc2 (TSC complex subunit 2): acts upstream of or within, IEA

Further genes annotated to more specific terms (21):
atg2a, clec16a, ikbke, mtm1, mtor, phf23, rab3gap1, rubcn, sesn1, sesn2, sesn3, snx30, snx4, sting1, tbc1d25, tbk1, tmem39a, trim13, trim59, usp30, wdr24
